L-aspartate oxidase activity
Pseudomonas aeruginosa PAO1, Gene Ontology annotations

Catalysis of the reaction: L-aspartate + O2 = iminosuccinate + H2O2. Can also use fumatate as electron acceptor under anaerobic conditions, yielding succinate.

Identifier: GO:0008734
Parent terms: is a L-amino-acid oxidase activity
Aspect: molecular function
Evidence codes: IBA biological aspect of ancestor; IEA electronic annotation; ISS sequence or structural similarity

Genes annotated directly (1):
- nadB (L-aspartate oxidase): enables, IEA; ISS; IBA
